# negative regulation of male gonad development

Organism: Bos taurus
Source: Gene Ontology annotations
Aspect: biological process
Evidence codes: IEA electronic annotation

Any process that stops, prevents, or reduces the frequency, rate or extent of male gonad development.

Genes annotated directly (1):
- WNT4 (Wnt family member 4): involved in, IEA

Identifier: GO:2000019
Synonyms: negative regulation of testicular development; negative regulation of testis development
Parent terms: is a negative regulation of gonad development; is a regulation of male gonad development
Regulates: negatively regulates male gonad development
